Phenotype: oxidative stress resistance (tert-butyl hydroperoxide)
Species: Nakaseomyces glabratus CBS 138
Database: Candida Genome Database phenotype annotations
Parent terms: is a oxidative stress resistance

Genes whose perturbation gives this phenotype (1):
- SKN7 (kinase-regulated stress-responsive transcription factor SKN7): null, haploid, classical genetics PMID:19693686
